GOBP_RETINAL_PIGMENT_EPITHELIUM_DEVELOPMENT
Mus musculus, MSigDB 2026.2.Mm, GO biological process

retinal pigment epithelium development

Exact source: GO:0003406

Members (13):
Tmem135 Ihh Pax2 Rarb Cldn19 Med1 Slc38a8 Cldn3 Mfsd2a Tbc1d32 Ndp Cfh Rarg
